GDP-mannose mannosyl hydrolase activity
Escherichia coli K-12, Gene Ontology annotations

Catalysis of the reaction: GDP-alpha-D-mannose + H2O = GDP + D-mannose + H+.

Identifier: GO:0008727
Parent terms: is a mannosidase activity
Aspect: molecular function
Evidence codes: IBA biological aspect of ancestor; IDA direct assay; IEA electronic annotation

Genes annotated directly (1):
- gmm (GDP-mannose mannosyl hydrolase): enables, IDA PMID:10913267; IDA PMID:23481913; IDA PMID:7592609; IEA; 1 more
